GO0051434 bh3 domain binding
Rattus norvegicus, miEAA, miRWalk GO mature

microRNAs (5):
- rno-miR-16-5p
- rno-miR-15b-5p
- rno-miR-1-3p
- rno-miR-29c-3p
- rno-miR-29a-3p
